Set: CDK14
Species: Homo sapiens
Database: Harmonizome dataset Pathway Commons Protein-Protein Interactions
Description: cyclin-dependent kinase 14. PFTK1 is a member of the CDC2 (MIM 116940)-related protein kinase family (Yang and Chen, 2001 [PubMed 11313143]).[supplied by OMIM, Mar 2008] (NCBI Entrez Gene Database, 5218)
Link: http://www.ncbi.nlm.nih.gov/gene/5218
Set type: interacting protein
Association: protein-protein associations from low-throughput or high-throughput protein-protein interaction data
Measurement: association by data aggregation

Genes (20):
ACVR1, BMPR1B, CAMK1, CCND3, CCNY, CDKN1A, DDX5, HSP90AA1, HSP90AB1, IGHA2, RB1, RBM14, SEPTIN8, SMURF1, TGFBR1, TOP1, YWHAB, YWHAE, YWHAH, YWHAQ
